pantoate-beta-alanine ligase activity
Escherichia coli K-12, Gene Ontology annotations

Catalysis of the reaction: ATP + (R)-pantoate + beta-alanine = AMP + diphosphate + (R)-pantothenate.

Identifier: GO:0004592
Parent terms: is a acid-amino acid ligase activity
Aspect: molecular function
Evidence codes: IBA biological aspect of ancestor; IDA direct assay; IEA electronic annotation; IMP mutant phenotype

Genes annotated directly (1):
- panC (pantothenate synthetase): enables, IDA PMID:16990935; IMP PMID:7037743; IEA; IBA
